Organism: Macaca mulatta
Source: Gene Ontology annotations
Aspect: cellular component
Evidence codes: IEA electronic annotation

Genes annotated directly (2):
- AGRN (agrin): located in, IEA
- HSPG2 (heparan sulfate proteoglycan 2): located in, IEA

GO term: gel phase of basement membrane
Gel formed of proteglycans filling the basement membrane ECM space.
Identifier: GO:0140148
Parent terms: is a external encapsulating structure; part of basement membrane
